Organism: Homo sapiens
Source: Enrichr library TISSUES Curated 2025
Set type: genes or proteins expressed in a tissue or cell type
Resource: https://tissues.jensenlab.org/Search

Genes (22):
- AKAP14 (A-kinase anchoring protein 14)
- ATG9A (autophagy related 9A)
- BPIFA1 (BPI fold containing family A member 1)
- BPIFB1 (BPI fold containing family B member 1)
- DEFB103A (defensin beta 103A)
- DEFB103B (defensin beta 103B)
- DHRS9 (dehydrogenase/reductase 9)
- DNAH11 (dynein axonemal heavy chain 11)
- DNAH7 (dynein axonemal heavy chain 7)
- DNAH9 (dynein axonemal heavy chain 9)
- GADD45A (growth arrest and DNA damage inducible alpha)
- LCN1 (lipocalin 1)
- MUC5AC (mucin 5AC, oligomeric mucus/gel-forming)
- MUC5B (mucin 5B, oligomeric mucus/gel-forming)
- NANOS2 (nanos C2HC-type zinc finger 2)
- P2RY2 (purinergic receptor P2Y2)
- PLEKHB1 (pleckstrin homology domain containing B1)
- S100A12 (S100 calcium binding protein A12)
- SCNN1A (sodium channel epithelial 1 subunit alpha)
- SCNN1D (sodium channel epithelial 1 subunit delta)
- UGT2A2 (UDP glucuronosyltransferase family 2 member A2)
- WWC2 (WW and C2 domain containing 2)

Gene set: BRONCHOALVEOLAR SYSTEM
